Set: units
Species: Homo sapiens
Database: Harmonizome dataset GeneRIF Biological Term Annotations
Set type: biological term
Association: gene-biological term associations from literature-supported statements describing functions of genes
Measurement: association by literature curation

Genes (55):
ACSF3, ADAM12, ADIPOQ, AGER, APOBEC3G, AR, ATXN2, BRD4, C9orf72, CD209, CKMT2, CR2, EPOR, FMR1, GART, GLB1, GYG1, GYG2, HEXB, HPRT1, HS3ST5, IFNG, ITPR1, JMJD6, KMT2A,
KRAS, LARGE1, LGALS1, MBL2, MMP8, MRPS16, MTHFR, MUC1, NNMT, NTS, OFD1, ORAI1, P2RY12, PARP1, POMC, POT1, PPARG, PRNP, PTEN, RUNX1, SELP, SEPTIN3, SLC25A4, SNX18, STIM1,
TFAP4, TLR4, TP53, VWF, WDR77
